Mcs4 RR-MAPKKK complex
Candidozyma auris, Gene Ontology annotations

A protein complex that consists of a phospho relay component and a MAPK cascade component. The complex is involved in signaling oxidative stress and osmostress.

Identifier: GO:1990315
Parent terms: is a protein-containing complex
Aspect: cellular component
Evidence codes: IEA electronic annotation

Genes annotated directly: part of, IEA (4):
B9J08_005216 B9J08_001227 B9J08_001824 B9J08_005450
